Organism: Homo sapiens
Source: DGIdb

Targets (20):
- GABRB1 (gamma-aminobutyric acid type A receptor subunit beta1): positive modulator; ChEMBL, TEND, TdgClinicalTrial
- GABRA5 (gamma-aminobutyric acid type A receptor subunit alpha5): positive modulator; ChEMBL, TEND, TdgClinicalTrial
- GABRB3 (gamma-aminobutyric acid type A receptor subunit beta3): positive modulator; ChEMBL, TEND, TdgClinicalTrial
- GABRA4 (gamma-aminobutyric acid type A receptor subunit alpha4): positive modulator; ChEMBL
- GABRA2 (gamma-aminobutyric acid type A receptor subunit alpha2): positive modulator; ChEMBL, TEND, TdgClinicalTrial
- GABRA1 (gamma-aminobutyric acid type A receptor subunit alpha1): positive modulator; ChEMBL, TEND, TdgClinicalTrial
- GABRD (gamma-aminobutyric acid type A receptor subunit delta): positive modulator; ChEMBL, TEND, TdgClinicalTrial
- GABRP (gamma-aminobutyric acid type A receptor subunit pi): positive modulator; ChEMBL, TEND, TdgClinicalTrial
- GABRB2 (gamma-aminobutyric acid type A receptor subunit beta2): positive modulator; ChEMBL, TEND, TdgClinicalTrial
- GABRG2 (gamma-aminobutyric acid type A receptor subunit gamma2): positive modulator; ChEMBL, TEND, TdgClinicalTrial
- TSPO (translocator protein): TTD
- GABRA3 (gamma-aminobutyric acid type A receptor subunit alpha3): positive modulator; ChEMBL, TEND, TdgClinicalTrial
- GABRG1 (gamma-aminobutyric acid type A receptor subunit gamma1): positive modulator; ChEMBL, TEND, TdgClinicalTrial
- GABRR1 (gamma-aminobutyric acid type A receptor subunit rho1): TEND, TdgClinicalTrial
- GABRG3 (gamma-aminobutyric acid type A receptor subunit gamma3): positive modulator; ChEMBL, TEND, TdgClinicalTrial
- GABRR2 (gamma-aminobutyric acid type A receptor subunit rho2): TEND, TdgClinicalTrial
- GABRA6 (gamma-aminobutyric acid type A receptor subunit alpha6): positive modulator; ChEMBL
- GABRR3 (gamma-aminobutyric acid type A receptor subunit rho3): TEND, TdgClinicalTrial
- GABRQ (gamma-aminobutyric acid type A receptor subunit theta): positive modulator; ChEMBL
- GABRE (gamma-aminobutyric acid type A receptor subunit epsilon): positive modulator; ChEMBL, TEND, TdgClinicalTrial

Compound: CLOTIAZEPAM
